Simian immunodeficiency virus (PBJ/BC13 ISOLATE) (SOOTY MANGABEY): curated Gene Ontology annotations
Source: UniProt-GOA
Evidence codes: IDA direct assay; IPI physical interaction; ISS sequence or structural similarity

host cell nucleus (cellular component, GO:0042025)
- vpx (Protein Vpx): located in, ISS
- vpr (Protein Vpr): located in, ISS

symbiont-mediated suppression of host NF-kappaB cascade (biological process, GO:0085034)
- vpx: involved in, IDA PMID:31659299

molecular function inhibitor activity (molecular function, GO:0140678)
- vpx: enables, IDA (has input UniProtKB:Q86WV6; part of symbiont-mediated suppression of host NF-kappaB cascade) PMID:31659299

protein binding (molecular function, GO:0005515)
- vpx: enables, IPI with UniProtKB:Q9Y4B6 PMID:19264781; enables, IPI with UniProtKB:Q9Y4B6 PMID:24336198
